TG(14:1(9Z)/20:5(5Z,8Z,11Z,14Z,17Z)/18:2(9Z,12Z))
Homo sapiens, Harmonizome dataset HMDB Metabolites of Enzymes

Link: http://www.hmdb.ca/metabolites/HMDB48330
Set type: metabolite
Association: protein-metabolite associations by manual literature curation
Measurement: association by literature curation

Genes (34):
APOA1, APOA4, APOA5, APOB, APOC3, APOE, CD36, CEL, CES1, CETP, CPT1A, CPT1B, CPT2, DGAT1, DGAT2, LIPA, LIPC, LIPE, LIPF, LIPG, LPL, MGLL, MOGAT1, MOGAT2, MOGAT3,
MTTP, P4HB, PLB1, PNLIP, PNLIPRP1, PNLIPRP2, PNPLA3, PNPLA4, SLC27A1
